Non-St-Segment Elevation Myocardial Infarction (Nstemi)
Homo sapiens, Harmonizome dataset DisGeNET Gene-Disease Associations

Link: https://www.disgenet.org/browser/0/1/0/C4700045
Set type: disease
Association: gene-disease associations curated from genetic association studies
Measurement: genetic association by data aggregation from genome-wide association and other genetic association studies

Genes (18):
- ACE (angiotensin I converting enzyme)
- LEPR (leptin receptor)
- ENHO (energy homeostasis associated)
- AGT (angiotensinogen)
- PLA2G7 (phospholipase A2 group VII)
- SERPINA5 (serpin family A member 5)
- GNLY (granulysin)
- RAPGEF5 (Rap guanine nucleotide exchange factor 5)
- REN (renin)
- GCG (glucagon)
- LDLR (low density lipoprotein receptor)
- PCSK9 (proprotein convertase subtilisin/kexin type 9)
- NUCB2 (nucleobindin 2)
- FUS (FUS DNA/RNA binding protein)
- PTX3 (pentraxin 3)
- CD28 (CD28 molecule)
- P2RY12 (purinergic receptor P2Y12)
- AVP (arginine vasopressin)
